# spinocerebellar ataxia 38

Organism: Danio rerio
Source: Alliance of Genome Resources disease annotations
Evidence codes: IEA electronic annotation

An autosomal dominant cerebellar ataxia that is characterized by slowly progressive ataxia and nystagmus, presenting in mid-adulthood, and has material basis in mutation to the ELOVL5 gene.

Associated genes (1):
- elovl5 (ELOVL fatty acid elongase 5): implicated via orthology, IEA based on ELOVL5 (Hsa)

Identifier: DOID:0050985
Synonyms: ELOVL5-RELATED CONDITION; SCA38; spinocerebellar ataxia type 38
Parent terms: is a autosomal dominant cerebellar ataxia
